Organism: Danio rerio
Source: FishEnrichr library GO Biological Process 2018
Set type: genes annotated to a Gene Ontology biological process

Genes (51):
- impact (impact RWD domain protein)
- trip4 (thyroid hormone receptor interactor 4)
- zfyve26 (zinc finger, FYVE domain containing 26)
- kif22 (kinesin family member 22)
- olfm1a (olfactomedin 1a)
- map1sb (microtubule-associated protein 1Sb)
- gba2 (glucosylceramidase beta 2)
- inab (internexin neuronal intermediate filament protein, alpha b)
- mnx1 (motor neuron and pancreas homeobox 1)
- uba1 (ubiquitin-like modifier activating enzyme 1)
- mink1 (misshapen-like kinase 1)
- LOC101882841
- map6a (microtubule-associated protein 6a)
- col6a4a (collagen, type VI, alpha 4a)
- shank2b (SH3 and multiple ankyrin repeat domains 2b)
- shank1 (SH3 and multiple ankyrin repeat domains 1)
- dclk1a (doublecortin like kinase 1a)
- dagla (diacylglycerol lipase, alpha)
- prdm14 (PR domain containing 14)
- btbd3a (BTB domain containing 3a)
- cdk5 (cyclin dependent kinase 5)
- strada (STE20 related adaptor alpha)
- sdc2 (syndecan 2)
- aldoaa (aldolase, fructose-bisphosphate A a)
- map1sa (microtubule-associated protein 1Sa)
- smn1 (survival of motor neuron 1, telomeric)
- gas7a (growth arrest specific 7a)
- si:ch211-255p10
- shtn1 (shootin 1)
- plppr4a (phospholipid phosphatase related 4a)
- rtn4a (reticulon 4a)
- LOC100537765 (ras-related C3 botulinum toxin substrate 1-like)
- zfyve27 (zinc finger, FYVE domain containing 27)
- ngfb (nerve growth factor b (beta polypeptide))
- slitrk5b (SLIT and NTRK-like family, member 5b)
- ppp1r12a (protein phosphatase 1, regulatory subunit 12A)
- map6b (microtubule-associated protein 6b)
- srrm4 (serine/arginine repetitive matrix 4)
- exosc8 (exosome component 8)
- si:dkey-16p21
- cntn2 (contactin 2)
- ngfa (nerve growth factor a (beta polypeptide))
- exosc3 (exosome component 3)
- fmr1 (fragile X messenger ribonucleoprotein 1)
- agrn (agrin)
- rgs4 (regulator of G protein signaling 4)
- btbd3b (BTB domain containing 3b)
- ctnnd2b (catenin delta 2b)
- optn (optineurin)
- ctnna2 (catenin alpha 2)
- map4k4 (mitogen-activated protein kinase kinase kinase kinase 4)

Gene list: neuron projection morphogenesis (GO:0048812)
